hindbrain floor plate
Mus musculus, Alliance of Genome Resources curated wild-type expression

Identifier: EMAPA:32913
Parent terms: is a floor plate; part of hindbrain
Aspect: anatomical structure

Genes expressed here (59):
- Pgrmc1 (progesterone receptor membrane component 1): (TS18, RNA in situ) PMID:12210140
- Ephb2 (Eph receptor B2): (TS17, immunohistochemistry) PMID:8134103
- Mtss2 (MTSS I-BAR domain containing 2): (TS20, immunohistochemistry) PMID:18413296; (TS20, RNA in situ) PMID:18413296
- Fstl1 (follistatin-like 1): (TS20, RNA in situ) PMID:17129766
- Ephb1 (Eph receptor B1): (TS20, immunohistochemistry) PMID:10839360
- Foxa2 (forkhead box A2): (TS19, RNA in situ) PMID:8287471; (TS18, immunohistochemistry) PMID:8813084
- Rdh10 (retinol dehydrogenase 10 (all-trans)): (TS17, RNA in situ) PMID:18399539
- En1 (engrailed 1): (TS20, RNA in situ) PMID:2908202
- Hes3 (hes family bHLH transcription factor 3): (TS20, RNA in situ) PMID:9152013
- Plpp3 (phospholipid phosphatase 3): (TS18, knock-in reporter) PMID:19123136
- Efnb1 (ephrin B1): (TS20, immunohistochemistry) PMID:10839360
- Calm1 (calmodulin 1): (TS22, RNA in situ) PMID:25519244
- Htr2b (5-hydroxytryptamine (serotonin) receptor 2B): (TS17, immunohistochemistry) PMID:10978843
- Dag1 (dystroglycan 1): (TS17, immunohistochemistry) PMID:17676646
- Efnb3 (ephrin B3): (TS24, RNA in situ) PMID:9484836; (TS20, RNA in situ) PMID:9484836; 3 more
- Ephb4 (Eph receptor B4): (TS20, immunohistochemistry) PMID:10839360
- Nrcam (neuronal cell adhesion molecule): (TS21, RNA in situ) PMID:12182881; (TS21, immunohistochemistry) PMID:12182881
- Dcn (decorin): (TS24, RNA in situ) PMID:7961765; (TS18, RNA in situ) PMID:7961765
- Slit2 (slit guidance ligand 2): (TS21, RNA in situ) PMID:10349621; (TS17, RNA in situ) PMID:10349621; 1 more
- Shh (sonic hedgehog signaling molecule): (TS17, RNA in situ) PMID:10535967; (TS17, RNA in situ) PMID:9916808; 1 more
- Slit3 (slit guidance ligand 3): (TS19, RNA in situ) PMID:10349621
- Adcyap1r1 (adenylate cyclase activating polypeptide 1 receptor 1): (TS17, RNA in situ) PMID:8892388; (TS17, RNA in situ) PMID:9689127
- Rac1 (Rac family small GTPase 1): (TS21, RNA in situ) PMID:15151987; (TS18, RNA in situ) PMID:15151987
- Wnt7a (WNT family member 7A): (TS19, RNA in situ) PMID:19210786
- Zbtb16 (zinc finger and BTB domain containing 16): (TS17, RNA in situ) PMID:7623123
- Plat (plasminogen activator, tissue): (TS25, RNA in situ) PMID:8801257
- Tgfbr2 (transforming growth factor, beta receptor II): (TS20, RNA in situ) PMID:8541216
- Rock1 (Rho-associated coiled-coil containing protein kinase 1): (TS21, RNA in situ) PMID:15151987; (TS18, RNA in situ) PMID:15151987
- Ntn1 (netrin 1): (TS19, immunohistochemistry) PMID:9331350; (TS26, RNA in situ) PMID:33195252; 4 more
- Sulf2 (sulfatase 2): (TS19, knock-in reporter) PMID:17593974; (TS17, knock-in reporter) PMID:17593974
- Efnb2 (ephrin B2): (TS20, immunohistochemistry) PMID:10839360
- Pcp4 (Purkinje cell protein 4): (TS17, RNA in situ) PMID:12609609
- Ctnna2 (catenin alpha 2): (TS18, immunohistochemistry) PMID:8174789
- Alcam (activated leukocyte cell adhesion molecule): (TS18, immunohistochemistry) PMID:14622185; (TS21, immunohistochemistry) PMID:14622185
- Htr2c (5-hydroxytryptamine (serotonin) receptor 2C): (TS23, immunohistochemistry) PMID:10978843
- Foxa1 (forkhead box A1): (TS19, RNA in situ) PMID:8287471
- Wnt4 (WNT family member 4): (TS19, RNA in situ) PMID:18364260
- Sulf1 (sulfatase 1): (TS17, RNA in situ) PMID:17593974; (TS19, RNA in situ) PMID:17593974
- Rhob (ras homolog family member B): (TS18, RNA in situ) PMID:15151987; (TS21, RNA in situ) PMID:15151987
- Epha4 (Eph receptor A4): (TS20, immunohistochemistry) PMID:10839360
- Plxdc2 (plexin domain containing 2): (TS23, knock-in reporter) PMID:17280871; (TS19, knock-in reporter) PMID:17280871
- Wnt5b (WNT family member 5B): (TS19, RNA in situ) PMID:18364260
- Bmp1 (bone morphogenetic protein 1): (TS19, RNA in situ) PMID:8287471; (TS20, RNA in situ) PMID:7798260; 1 more
- Lrrk2 (leucine-rich repeat kinase 2): (TS17, RNA in situ) PMID:20403420
- Bmp6 (bone morphogenetic protein 6): (TS19, immunohistochemistry) PMID:8287471
- Foxp2 (forkhead box P2): (TS26, immunohistochemistry) PMID:24832731
- Serpine2 (serine (or cysteine) peptidase inhibitor, clade E, member 2): (TS17, RNA in situ) PMID:8306878; (TS19, RNA in situ) PMID:8306878; 1 more
- Tal1 (T cell acute lymphocytic leukemia 1): (TS20, RNA in situ) PMID:10657125
- Celsr1 (cadherin, EGF LAG seven-pass G-type receptor 1): (TS17, RNA in situ) PMID:36325991; (TS19, RNA in situ) PMID:36325991
- Wnt5a (WNT family member 5A): (TS19, RNA in situ) PMID:19210786; (TS19, RNA in situ) PMID:36325991; 1 more
- Lmx1b (LIM homeobox transcription factor 1 beta): (TS19, RNA in situ) PMID:17151281
- Foxj1 (forkhead box J1): (TS19, RNA in situ) PMID:21697387; (TS21, RNA in situ) PMID:21697387
- Kitl (kit ligand): (TS19, RNA in situ) PMID:8287471; (TS19, RNA in situ) PMID:1714375; 1 more
- Dmd (dystrophin, muscular dystrophy): (TS20, RNA in situ) PMID:7987307
- Chd8 (chromodomain helicase DNA binding protein 8): (TS20, RNA in situ) PMID:30277262
- Cdc42 (cell division cycle 42): (TS18, RNA in situ) PMID:15151987; (TS21, RNA in situ) PMID:15151987
- Rhoa (ras homolog family member A): (TS18, RNA in situ) PMID:15151987; (TS21, RNA in situ) PMID:15151987
- Slit1 (slit guidance ligand 1): (TS19, RNA in situ) PMID:19210786
- Nes (nestin): (TS20, immunohistochemistry) PMID:18413296
